GOBP_REGULATION_OF_MRNA_CATABOLIC_PROCESS
Homo sapiens, MSigDB 2026.2.Hs, GO biological process

regulation of mRNA catabolic process

Exact source: GO:0061013

Members (317):
YTHDF1, MIRLET7E, THORLNC, PUM1, NANOS3, MIR106B, UPF2, SMG1, DAZ1, MIR125A, YBX1, FASTKD5, FASTKD4, CSDE1, MIR497, LSM4, MIR517C, SRSF1, RC3H2, ELAVL1, MIR223, LSM5, SAMD4A, MIR204, NYNRIN,
CNOT8, MIR181C, EIF4ENIF1, NANOS2, PIWIL1, BOLL, AGO3, MIR519D, SLIRP, DAZ4, MIR663A, PABPC1, MIR135B, ZC3HAV1, SENP1, FXR2, ZFP36, MIR96, ZC3H12B, RC3H1, XRN1, MIR210, UPF3B, MIR486-1, MIR185,
MIR199B, RIDA, MIR517A, CNOT12, MIR23A, NANOS1, MIR520C, ANGEL2, PATL2, TENT5D, ZC3H12C, CELF1, PAN3, RBM24, HNRNPA0, DIS3, VIM, MIR145, TRAF2, NBAS, RBM46, FXR1, MIR326, MIR137, MIR26B,
KHSRP, VIP, DCPS, PRKCD, ARID5A, MIR200B, ZC3H12D, QKI, CPEB3, MIR214, TIRAP, LSM3, GTSF1, DHX36, PABPN1, MIR885, MYD88, METTL16, MIR365A, DCP1A, MIR93, PDE12, PKP1, MIR140, MIR191,
MIR302A, AGO1, DCP1B, A1CF, APEX1, TRIM71, CSDC2, ZC3H14, MIR340, MIR625, MIR211, MAPKAPK2, PAN2, LARP1, DHX9, DCP2, HNRNPC, CNOT1, CACNG7, MIR19A, CAPRIN1, NOCT, MIR20A, TRAF5, TENT5B,
SNIP1, UPF3A, MIR423, EDC4, MIR544A, MIR98, PLEKHN1, GTPBP1, ALKBH5, MIRLET7C, ZAR1, MIR181D, MIR142, MIR34B, CASC3, GIGYF2, MIR342, PUM2, NT5C3B, ZC3H12A, ZFP36L2, NICOL1, HNRNPD, FMR1, HNRNPAB,
IGF2BP3, ZFP36L1, MIR24-1, MIR181B1, YTHDF2, MIR100, MIR485, TNRC6C, CARHSP1, PARN, FBLL1, MIR491, MIR543, CNOT7, AKT1, IGF2BP1, SLC11A1, DAZ2, FAM76B, KHNYN, MIR181A2, FTO, DAZL, MIR19B1, MIR212,
MIR130B, DHX34, TENT5C, ALYREF, TNRC6A, MIR193A, TUT4, MIR483, TENT5A, PRKCA, MIR20B, FUS, RBM33, AGO2, DND1, PIAS4, MIR128-1, MOV10, BCLAF1, MIR18A, TAF15, FASTKD3, SMG8, MIR320A, CNOT10,
SERBP1, LSM6, CNOT9, PCBP4, MIR125B1, GDNF, THRAP3, MIR665, PRRC2B, CNOT2, MIR200C, MIR206, SMG9, DIS3L2, LARP1B, LSM7, SNW1, PRR5L, IKBKE, PATL1, PNPT1, BTG2, MIR106A, MIR190B, MIR149,
LARP4B, MIR501, ROCK1, CNOT11, MEX3D, CRYZ, IREB2, HNRNPU, MIR329-1, MIR203A, MAGOH, PNLDC1, MIR424, MIRLET7A1, MIR192, FASTK, MIR146A, MIR29B1, MIR608, SYNCRIP, EDC3, RBM47, MIR27B, MIR519A1, NORAD,
PKP3, AXIN2, NRDE2, PIWIL2, TRAF3IP2, MIR655, CNOT3, ROCK2, UPF1, MIR562, MIR495, TOB1, TENT4B, CNOT4, DAZ3, MIR373, MIRLET7B, FASTKD2, RBM8A, PNN, MIR151A, SAMD4B, LSM1, MIR130A, MIR30B,
TUT1, MAPK14, MIR9-1, MEIOC, MIR133A1, CNOT6, MIR708, L1TD1, CIRBP, TNRC6B, YBX3, HELZ, PAIP1, TENT4A, APOBEC1, LSM2, FASTKD1, PABPN1L, MIR27A, DDX6, METTL3, NPM1, LRPPRC, MIR337, ADARB2,
IGF2BP2, ELAVL4, TUT7, TARDBP, E2F1, MIR302C, EIF4A3, MIR4286, METTL14, MIR103B1, MIR1-1, PRRC2A, TTC5, YTHDF3, MIR195, CNOT6L, RBM38
